Organism: Mus musculus
Source: Enrichr library ESCAPE
Set type: gene sets from embryonic stem cell studies: binding targets, perturbation responses, interactions and screen hits
Resource: http://www.maayanlab.net/ESCAPE/

Genes (865):
AY078069, Dnajc17, Emsy, 4930453N24Rik, Srrm3, Clec16a, Dnajc7, Tssc4, Dazap1, Snhg16, 9430015G10Rik, Zfp82, Mettl8, Pank4, Commd9, Gemin6, Strn, Tial1, Ecd, Zfr, Zfp637, Pask, Abcd4, BC031853, Dis3,
Rps18, Pcgf6, Brix1, Rnf185, Gins3, Map2k5, Zfp661, BAT4, Rbl2, Zfp24, Mdh1, Cdipt, Ift88, 4632415L05Rik, Ctu1, Tmed4, Zfp551, BC008155, Glg1, Dcaf17, Rnf10, BC003993, Iftap, Ewsr1, Prim1,
Cep170, Ifrd1, Nomo1, Atp5pf, Ablim2, Hexim1, Ints9, Eif4e, Gfus, Rps19bp1, Ints1, Sugp2, Cpox, Cdk5, Zkscan17, Iqgap3, Sesn1, Psenen, Rps26, Polr1a, Pabpc1, AI847670, Tfap4, Purg, Zfp790,
Zw10, AI225782, Wrap73, Tbck, Rsbn1, Alkbh8, Prkab2, Inpp5f, Mims1, Exoc4, Abcf2, Rab1b, Ccdc90b, BC026432, Morf4l1, Zfp607b, Bckdk, Dpm2, Ppcdc, Atp13a2, Arl10, Lsm10, Edem3, Skp2, Cct4,
Kif3c, Ift70b, Atp5mc1, Hmbox1, Rpl7l1, Agap1, Macrod1, Gpr108, Qtrt2, Tmem214, Cc2d1a, Rpl36, Usp48, Ywhae, Ppp1r12c, Supv3l1, Vps50, Mcm3ap, Ppp1r7, Kctd5, Pa2g4, Snapc3, Tpr, Zfp354a, Pank3,
D14ERTD581E, Ammecr1l, Phactr4, Taf8, Tmem102, Sfxn5, Mrpl34, Tmtc3, Sugp1, Rttn, Fam149b, Hp1bp3, Tcof1, Slc9a8, Cdca8, Ctdp1, Tmem147, Fgfr1, Ddx46, Rnmt, Zfp646, Azi2, Ilk, Nop16, Xtbd1,
Bub3, Rplp2, Ywhag, Invs, Ppp1r12b, Zfp239, Cdk12, Cep57l1, Matcap2, Zfp219, Pdcd10, Zfp444, Mei4, Tmem74, Rps20, Slc38a9, AA536717, Edem2, Tceanc2, Bace1, Mitf, Ap2m1, Zfp770, Mxi1, Zfp1,
Pigo, Ndufv1, Zfp93, Fam53c, Mepce, Zfp418, Ap2s1, Ppp2r5b, Got2, Atl3, Rab30, Cbll1, Vmn2r29, Lrwd1, Ahcy, Dnmt1, Gspt1, BC003331, Slc35b2, Zfp46, Rhbdd2, BC021367, Eif2s1, Sec61a1, Ncbp3,
Pnkd, Capn15, Mtmr6, Cyb5d1, Jarid2, Brme1, St3gal2, Pisd-ps2, Mrps25, Trappc13, Zfp111, Abraxas2, Tnfaip1, Mrps33, Tomm20, Clk3, 9130401M01Rik, Vti1b, Max, Itpr1, Cmas, Psmd11, Cep162, Zbtb45, Thap2,
Snapin, Eri3, Clpp, Trpc2, Ncln, Zfp954, Eif2s2, Prpf19, Nup54, Trim23, Rad51, Dgat1, Nme1, Ppp2r3c, Uspl1, Itsn1, Gmpr2, Zfp60, Desi2, Cdc25a, Taco1, Acly, Dmac1, Tmed9, Hirip3,
Nle1, Cipc, Ppp1r3c, Stk10, Med24, Pradc1, Atp5mc2, Ksr1, Fem1a, Zfp41, Dhx33, Klhdc4, Tmem59, Ssu72, Eml6, Xpot, Suclg1, Brd3, AW011752, Gin1, Kat2a, Snx17, Pop1, Hcfc1r1, Zfyve1,
HSP110, Tmod3, Ptcd3, Pomt1, Timm13, Kctd21, Zcchc4, Banf1, Zc3h11a, Sh3bgrl2, AU040829, Dffa, A630052C17Rik, Ndufb7, Ddx49, Fyttd1, Fam168a, Snx16, Cdk8, Aup1, Tbc1d7, Ppip5k2, Ahcyl2, Zbtb7a, Cope,
Sertad3, Rps3, R3hdm1, Asxl1, Fam78a, Psma2, Syt3, Adam22, Prpf4, Wapl, Ing3, Dym, Tarbp2, Kif2c, Cenpt, Gabpa, Atp6v1d, Zfp142, Fntb, BC018601, Ddx47, Wrnip1, Dcaf1, Cmc2, Csnk2b,
Rpp21, Etfdh, Hif1an, Kansl1, Pigu, Trub1, Enkd1, Vezt, Stau1, Mrps22, Cnpy4, M6pr, Necap2, Setmar, Bod1, Alg14, Gtpbp2, Fbxo46, Ccdc18, Pld3, Zscan20, Abcb8, Fgd6, Zcchc7, Taf6,
Rnf121, Rida, Psmg3, Naa38, Ube2n, Mmachc, Tmem11, Eif2b4, Scrib, Dync1h1, Zfp169, Birc6, BC009118, Cdk19, Acadvl, Rab3c, Ccdc163, Crebl2, 4933427E11Rik, Rps27a, Arhgap19, Vps25, Pgm2l1, Rps23, Chchd3,
Cog8, Commd5, Krabd3, Zfyve19, Atp6v1f, Npl, Ttbk2, Clspn, Vrk1, Rnf115, Gpd1l, Fyco1, Samd12, Zfp738, Ccdc157, H4c14, Creb3, Fto, Nsd3, H2bc18, Zfyve28, Ciao2a, Immt, Zfp286, Med11,
BC035295, Atpaf2, Chordc1, Pdia5, Kbtbd6, Cnst, 2510006C20RIK, Letm1, Zfp263, Cldnd1, Armc6, Thumpd3, Stk25, Rubcn, Ddx39a, Nip7, Rab33b, BC055324, Brca1, Clcn7, Btrc, Rab8b, BC053749, Rad1, Prcc,
Mfn2, Cox7c, Fbxw11, Nxpe4, Tln1, Jrk, Lamtor2, Swt1, Psmb3, Rad18, Zim1, Phf13, Serbp1, Thyn1, Myl6b, Rexo4, Ublcp1, Tmed5, Tacc3, Exoc8, Aamp, Snrpa, Bbs9, Fcsk, 2210016L21Rik,
Tfb2m, Slc9a1, Gtf3c4, Nfxl1, Fbxw8, Men1, Ipo13, Zfp787, AI462438, Peli1, Slc25a19, Hdhd5, Mib2, Fam234b, Stx16, Slc12a6, Fbxo48, Cdc26, Zfp692, Med4, Zfp174, Rnaseh2a, Nprl2, Arl14ep, Dync1i2,
2310022A10Rik, Xkr8, Zkscan3, Ahdc1, AV249152, Ercc1, Ctns, Ddx19a, Atp5po, Cnot8, Mrpl32, Mrpl54, Cpeb3, Utp15, Zfp276, Atp5f1e, Armh3, Dad1, Ing1, B3galnt2, Bicd2, Wasf1, Gstz1, Gosr1, Plekha1,
Nedd8, Gid4, Cep97, H2ac11, H4c8, Tmem129, Josd2, Map2k6, Ndc1, Ddx23, Stradb, Stx4a, Rexo2, Pcm1, Ndufb2, Hexim2, Lmnb2, Cpap, Coa3, Zfp606, Rbbp9, Rpgrip1l, Mtr, Rnf216, Thrap3,
Tbpl1, Tcea2, Snx3, Trap1, Exo1, Shpk, Dnm1l, Derl1, Kctd17, Maf1, Calcoco1, Rabl3, Nudcd3, Mars1, Vps52, Xrn1, Tufm, Cacybp, Wdtc1, Arv1, Txndc12, Tbx6, Eny2, Sgsm3, Zfp748,
Tmem115, Ddx31, Tor1aip1, Gtf2e1, Igflr1, Mrpl19, Pigc, Usp5, Arsk, Cldn12, Tfip11, Uchl5, Trappc3, Tab1, Dnajc18, Ptdss2, Cenpn, Hikeshi, Mzf1, Nr1d1, Serpini1, Retsat, BC019943, Wbp2, Kif13b,
Ro60, Ndufs6, Kbtbd7, Jtb, Eif3g, Ift20, Acad8, Htra2, Mau2, Pcbp2, Ttc13, Pde4dip, Zfp235, Dnajb12, Lmbrd2, Stmn1, Papola, Ndufa3, Tmem245, Snx27, Zfc3h1, Wnk1, Katnal1, Phb1, Terf2,
9630041N07RIK, Uckl1, Cep164, BC057022, Zfp668, Sphk2, Nek4, Spcs2, Zcchc8, Zfp566, Otud4, Cops4, 8430429K09Rik, Pcnp, Mrpl44, Shmt2, Fancg, Tut1, Sap130, Smug1, Higd2a, Bcl2l12, Setd1a, Gtf2h4, Mfsd11,
A830005F24Rik, Tmem43, Zbtb8b, Specc1, A430108E01RIK, Smpd3, Anapc10, Amt, Erp44, Dennd1a, Timm10, Rab29, Thoc6, Haus6, Ppme1, Eif1ad, Kmt2b, Ube2d1, Zfp110, Gatb, Atg4c, Gtse1, Nsl1, Adprs, Mettl18,
Plaa, Krr1, Rpia, Thap11, Dync2li1, Cntf, Nkiras1, Trmt1l, Rpl18, AI480556, Ccpg1, Srprb, Poldip3, Zfp35, Cyb561a3, Zfp874a, Smndc1, Cct7, Lztr1, Slc9d1, Ubac1, Zfp691, Uqcr10, Atf4, Zfp780b,
Zfhx2, Rpain, Irf3, Nup88, Cdc34, Btf3l4, Llgl1, Zfp109, Zcwpw1, Tmem138, Espl1, Stoml2, Zfp94, Sharpin, Dstyk, Polr1b, Ppp6c, Slc31a2, Ubl3, Unk, Lcorl, Ric8b, Fbf1, Foxa3, Sf3a1,
Gsk3a, Rps12, Chchd4, Psmg1, Armc8, Srsf1, Zfp112, Zfp128, Smarcd1, Cnot4, Dpysl5, Trim41, Crtc2, Klhl28, Pik3r2, Eif4a3, Nup153, Ybey, Rpl26, Tpgs1, Zfp91, Ankra2, AU020772, Trir, H1f5,
AI481105, Slc27a1, Castor2, Zfp189, Pomt2, C85492, Cbx1, Zfp729a, Zranb3, Nup133, 39512, Zscan22, Ccdc126, Polq, Mvb12a, Zfp354c, Haus1, Pprc1, Gtf3c6, Zfp28, Hsd17b4, Inpp5b, AW495713, Sec11c, Cfl1,
R3hcc1l, Rbm6, 5730455P16Rik, Cdca3, Ndrg3, Chmp4b, Tha1, Dhx8, Opa1, Eapp, Mpi, Acp2, Zfas1, Cntd1, Prpf8, Cic, Kpna3, Tmem63b, Elmod3, Eef1akmt2, Rnaseh2c, Psmb1, RAB1, Nmt1, Kif5c,
Map3k10, Mocs1, Drg2, Bcs1l, Zmat5, Rdh13, Ifrd2, Mrpl50, Coq10a, Fsd1, Med27, Sdccag8, Wrn, Rrp8, Bet1, Sel1l, Tle4, Rnf44, Cnih4, Cryzl1, U2af1l4, Cyb561d2, Sirt2, Prmt6, Nutf2,
Abcc5, Phf23, Rbm38, Txndc15, Dpf1, Aak1, Trip4, Rps27l, Gmppa, Banp, Ado, Dnm1, Rdh14, Phf12, Nr6a1, Zfp445, Nbr1, Sdhaf3, Abce1, AK129128, Ormdl3, Ubqln4, Ptpn23, Chchd6, Irf2bp1,
Gab1, Rangap1, Cant1, Pisd-ps1, Tor2a, Rpl23a, Ndufs7, Wdr70, Slc35b4, Ift46, Nudcd1, Napb, Rhbdd3, Abhd8, Csde1, H2bc15, Cdip1, Srsf2, Me2, H2ac15, Pde6d, Ctif, Nfkbib, Airim, Pemt,
L3mbtl2, Rpl15, Aimp1, H2bc11, Pex26, Ctsb, Mynn, Cops8, Timm22, Hspa13, Smim11, Ctf1, Gpt2, Gtf2i, Ca11

Gene set: CHiP THAP11-20581084
Study: PMID:20581084
